# TG(20:3n6/22:1(13Z)/20:3n6)

Organism: Homo sapiens
Source: Harmonizome dataset HMDB Metabolites of Enzymes
Set type: metabolite
Association: protein-metabolite associations by manual literature curation
Measurement: association by literature curation

Genes (34):
APOA1, APOA4, APOA5, APOB, APOC3, APOE, CD36, CEL, CES1, CETP, CPT1A, CPT1B, CPT2, DGAT1, DGAT2, LIPA, LIPC, LIPE, LIPF, LIPG, LPL, MGLL, MOGAT1, MOGAT2, MOGAT3,
MTTP, P4HB, PLB1, PNLIP, PNLIPRP1, PNLIPRP2, PNPLA3, PNPLA4, SLC27A1

Link: http://www.hmdb.ca/metabolites/HMDB53809
